Organism: Caenorhabditis elegans
Source: WormEnrichr library GO Biological Process AutoRIF Predicted zscore
Set type: genes predicted for the term from their co-expression with genes already linked to it

Genes (200):
lit-1, dep-1, zfp-1, C34F6.9, rhgf-2, syd-1, agr-1, F20C5.6, dlg-1, cst-1, hbl-1, hpk-1, aex-3, pac-1, tsp-17, unc-83, efn-2, magu-4, pptr-1, smp-1, tbx-2, K09F5.6, syd-2, bam-2, R03H10.2,
cwn-2, T14B1.1, cdh-9, twf-2, pmk-3, mbk-2, rrc-1, nhr-46, F57G12.1, F11D5.1, fmil-1, C05E11.3, Y67D8C.9, ceh-48, W03G11.4, plx-2, toca-1, lin-17, prkl-1, nlr-1, kal-1, acy-1, miz-1, hrpa-2, B0353.1,
apl-1, rsbp-1, M02E1.1, hlh-30, sad-1, F57A8.1, syg-2, ags-3, clc-6, atf-6, ttbk-7, C32D5.7, jmjd-3.1, sax-3, epn-1, Y110A2AL.4, T28D6.4, afd-1, mec-8, T19C3.4, egl-30, C35E7.4, magu-2, ncam-1, goa-1,
insc-1, asd-2, Y64G10A.7, zag-1, F45E1.1, ddr-2, T28F4.1, C11E4.6, pat-9, set-19, arrd-4, attf-4, R04E5.8, ldb-1, dmd-7, dmd-6, hlb-1, F26F12.3, chts-1, uig-1, somi-1, C33D9.6, exc-7, ceh-20, eva-1,
pha-4, B0286.1, ftt-2, scd-1, cutl-28, B0198.3, ncx-3, dsh-1, C16H3.3, R02D5.1, unc-73, mig-15, apb-1, ptp-1, ceh-27, faxc-1, arrd-25, ceh-6, lin-59, alg-1, ZK287.1, obr-3, din-1, syd-9, tlp-1,
tag-278, C02B10.3, sfrp-1, inx-5, zig-10, pes-4, ebax-1, lron-11, grk-1, sdn-1, eri-12, let-19, frm-2, nab-1, C17H11.6, vab-3, mig-10, grdn-1, unc-6, pros-1, F53B3.5, F47G4.4, nhr-1, aqp-2, daf-19,
sym-2, unc-115, F33G12.6, F54E4.3, C05A9.2, F38B6.6, ttx-1, marc-4, ptr-5, F52G3.1, F14B4.1, unc-129, dgn-1, F28E10.1, irx-1, lrch-1, alr-1, gei-13, nsy-1, ttyh-1, wrk-1, ric-3, flcn-1, sup-12, dct-1,
nhr-32, sup-37, rgs-1, gldi-4, cey-1, frm-3, madd-2, bed-2, lin-66, unc-70, ceh-34, R148.5, elt-3, let-526, shn-1, ptp-3, dhcr-7, eat-16, atf-2, bug-1, C29H12.6, nsy-4, kin-20, unc-62, W06H8.6

Gene set: positive regulation of cell fate specification (GO:0042660)
